Organism: Candidozyma auris
Source: Gene Ontology annotations
Aspect: molecular function
Evidence codes: IEA electronic annotation

Genes annotated directly (3):
- B9J08_002415: enables, IEA
- B9J08_002675: enables, IEA
- B9J08_003488: enables, IEA

GO term: flap-structured DNA binding
Binding to a flap structure in DNA. A DNA flap structure is one in which a single-stranded length of DNA or RNA protrudes from a double-stranded DNA molecule.
Identifier: GO:0070336
Parent terms: is a DNA binding
